# asymmetric cell division

Organism: Drosophila melanogaster
Source: Gene Ontology annotations
Aspect: biological process
Evidence codes: IDA direct assay; IEA electronic annotation; IMP mutant phenotype; IPI physical interaction; TAS traceable author statement

The asymmetric division of cells to produce two daughter cells with different developmental potentials. It is of fundamental significance for the generation of cell diversity.

Genes annotated directly (24):
- Delta (delta): involved in, TAS PMID:15018932
- brat (brain tumor): involved in, IMP PMID:16564014
- Sas-4 (Spindle assembly abnormal 4): involved in, IMP PMID:16814722; IDA PMID:20194641
- shg (shotgun): involved in, IMP PMID:11818059
- cnn (centrosomin): involved in, IDA PMID:17709428
- N (Notch): involved in, TAS PMID:12593977; TAS PMID:15018932
- ric8a (ric8a): involved in, IMP PMID:16228011; IMP PMID:16228012
- insc (inscuteable): involved in, IEA
- orb2 (orb2): involved in, IMP PMID:21900268
- mam (mastermind): involved in, IMP PMID:15082547
- asl (asterless): involved in, IDA PMID:20194641
- Nak (Numb-associated kinase): involved in, IMP PMID:9418906; IPI with numb PMID:9418906
- fz (frizzled): involved in, IMP PMID:16617104
- AP-2alpha (Adaptor Protein complex 2, alpha subunit): involved in, TAS PMID:15018932
- neur (neuralized): involved in, IMP PMID:12852858
- Galphao (G protein alpha subunit o): involved in, IMP PMID:16617104; IEA
- Galphai (G protein alpha subunit i): involved in, IMP PMID:16617104; IEA
- spdo (sanpodo): involved in, IMP PMID:12919675; IDA PMID:19906847
- WASp (WASp): involved in, TAS PMID:15196561
- meru (meru): involved in, IMP PMID:28665270
- pins (partner of inscuteable): involved in, IMP PMID:10875939; IMP PMID:12571286; IDA PMID:20194641
- Incenp (Inner centromere protein): involved in, IMP PMID:16507586
- Su(H) (Suppressor of Hairless): involved in, TAS PMID:15018932
- scra (scraps): involved in, IMP PMID:18295597

Further genes annotated to more specific terms (89):
otu Dhc64C Sara twin loco alien Ehbp1 CSN5 chico chb asp par-6 numb Cep135 IKKepsilon dally Kah mts Pfdn2 mir-7 Tbcd InR Lis-1 bgcn tws
Gbeta13F Sgt1 eIF4A mad2 Iml1 l(2)gl piwi NHP2 pelo msps CG43324 Alms1a esg eas wcd Dref Cdk1 clu CycA enc l(2)gd1 bam CSN7 Sxl mud
Mps1 pon ALiX mgr Su(var)3-9 egg CSN1b hfp Arl2 CycE baz Diap1 loqs Lkb1 mTor hts mir-278 Zif pros CSN3 Mgtor Myt1 eff mira Ankle2
wake Ggamma1 flfl sna mei-P26 ana2 scrt dap shrb aurB Cdc42 wor CG12605 aPKC

Identifier: GO:0008356
Synonyms: asymmetrical cell division
Parent terms: is a cell division
Child terms with annotated genes: cystoblast division (22); sensory organ precursor cell division (10); asymmetric neuroblast division (44); asymmetric stem cell division (26)
